# CXCL8

Organism: Homo sapiens
Source: Harmonizome dataset DGIdb Drug Targets 2026
Set type: drug
Association: protein-drug associations by data aggregation and curation
Measurement: association by data aggregation

chemokine (C-X-C motif) ligand 8. The protein encoded by this gene is a member of the CXC chemokine family. This chemokine is one of the major mediators of the inflammatory response. This chemokine is secreted by several cell types. It functions as a chemoattractant, and is also a potent angiogenic factor. This gene is believed to play a role in the pathogenesis of bronchiolitis, a common respiratory tract disease caused by viral infection. This gene and other ten members of the CXC chemokine gene family form a chemokine gene cluster in a region mapped to chromosome 4q. [provided by RefSeq, Jul 2008] (NCBI Entrez Gene Database, 3576)

Genes (2):
- CXCR1 (C-X-C motif chemokine receptor 1)
- CXCR2 (C-X-C motif chemokine receptor 2)

Link: https://dgidb.org/results?searchType=drug&searchTerms=CXCL8
